Reticulosarcoma
Homo sapiens, DisGeNET, curated associations

UMLS: C0024302
Class: Neoplastic Process

Associated genes (21):
- BCL2 (BCL2 apoptosis regulator): score 0.35; CTD; 2 papers
- BCL6 (BCL6 transcription repressor): score 0.32; CTD; 1 papers
- BHMT (betaine--homocysteine S-methyltransferase): score 0.30; CTD; 1 papers
- CASP10 (caspase 10): score 0.30; CTD; 0 papers
- CBS (cystathionine beta-synthase): score 0.30; CTD; 1 papers
- CSF2 (colony stimulating factor 2): score 0.30; CTD; 3 papers
- CSF3 (colony stimulating factor 3): score 0.30; CTD; 1 papers
- CYP2E1 (cytochrome P450 family 2 subfamily E member 1): score 0.30; CTD; 1 papers
- EPHX1 (epoxide hydrolase 1): score 0.30; CTD; 1 papers
- FPGS (folylpolyglutamate synthase): score 0.30; CTD; 1 papers
- HLA-DRB1 (major histocompatibility complex, class II, DR beta 1): score 0.30; CTD; 1 papers
- IFNA2 (interferon alpha 2): score 0.30; CTD; 1 papers
- MTHFR (methylenetetrahydrofolate reductase): score 0.30; CTD; 1 papers
- PRF1 (perforin 1): score 0.30; CTD; 0 papers
- SHMT1 (serine hydroxymethyltransferase 1): score 0.30; CTD; 1 papers
- TFRC (transferrin receptor): score 0.30; CTD; 1 papers
- TYMS (thymidylate synthetase): score 0.30; CTD; 1 papers
- RAD54L (RAD54 like): score 0.30; CTD; 0 papers
- BCL10 (BCL10 immune signaling adaptor): score 0.30; CTD; 0 papers
- CHEK2 (checkpoint kinase 2): score 0.30; CTD; 1 papers
- RAD54B (RAD54 homolog B): score 0.30; CTD; 0 papers
